# positive regulation of neutrophil activation

Organism: Mus musculus
Source: Gene Ontology annotations
Aspect: biological process
Evidence codes: IEA electronic annotation; ISO sequence orthology; ISS sequence or structural similarity

Any process that activates or increases the frequency, rate or extent of neutrophil activation.

Genes annotated directly (2):
- Tnf (tumor necrosis factor): involved in, ISO
- Plpp6 (phospholipid phosphatase 6): involved in, ISS; IEA; ISO

Identifier: GO:1902565
Synonyms: up regulation of neutrophil activation; up-regulation of neutrophil activation; upregulation of neutrophil activation
Parent terms: is a positive regulation of leukocyte activation; is a regulation of neutrophil activation
Regulates: positively regulates neutrophil activation
